# glycosylation-dependent protein binding

Organism: Canis lupus familiaris
Source: Gene Ontology annotations
Aspect: molecular function
Evidence codes: IEA electronic annotation

Binding to a protein upon glycosylation of the target protein.

Genes annotated directly (1):
- OS9 (OS9 endoplasmic reticulum lectin): enables, IEA

Identifier: GO:0140032
Parent terms: is a modification-dependent protein binding
